positive regulation of transcription of nucleolar large rRNA by RNA polymerase I
Homo sapiens, Harmonizome dataset GO Biological Process Annotations 2023

Any process that activates or increases the frequency, rate or extent of transcription of nuclear large rRNA transcript from RNA polymerase I promoter. (Gene Ontology, GO_1901838)

Link: http://amigo.geneontology.org/amigo/term/GO_1901838
Set type: biological process
Association: gene-biological process associations from curated gene annotations
Measurement: association by literature curation

Genes (10):
- MTOR (mechanistic target of rapamycin kinase)
- MARS1 (methionyl-tRNA synthetase 1)
- PWP1 (PWP1 homolog, endonuclein)
- PIH1D1 (PIH1 domain containing 1)
- SMARCB1 (SWI/SNF related BAF chromatin remodeling complex subunit B1)
- NUCLEOLIN (nucleolin multifunctional protein)
- IPPK (inositol-pentakisphosphate 2-kinase)
- NOL11 (nucleolar protein 11)
- SMARCA4 (SWI/SNF related BAF chromatin remodeling complex subunit ATPase 4)
- DDX11 (DEAD/H-box helicase 11)
